Gene list: arf3
Organism: Homo sapiens
Source: Harmonizome dataset GeneRIF Biological Term Annotations
Set type: biological term
Association: gene-biological term associations from literature-supported statements describing functions of genes
Measurement: association by literature curation
ADP-ribosylation factor 3. ADP-ribosylation factor 3 (ARF3) is a member of the human ARF gene family. These genes encode small guanine nucleotide-binding proteins that stimulate the ADP-ribosyltransferase activity of cholera toxin and play a role in vesicular trafficking and as activators of phospholipase D. The gene products include 6 ARF proteins and 11 ARF-like proteins and constitute 1 family of the RAS superfamily. The ARF proteins are categorized as class I (ARF1, ARF2,and ARF3), class II (ARF4 and ARF5) and class III (ARF6) and members of each class share a common gene organization. The ARF3 gene contains five exons and four introns. [provided by RefSeq, Jul 2008] (NCBI Entrez Gene Database, 377)

Genes (2):
ARF1 ARF3
